# protein aggregation variant WBPhenotype:0001405

Organism: Caenorhabditis elegans
Source: WormEnrichr library RNAi Phenotypes WormBase 2018
Set type: genes associated with a phenotype

Genes (502):
aars-2, acbp-1, acn-1, acox-1.6, acs-1, act-1, act-2, act-3, act-4, act-5, acy-3, age-1, ahcy-1, aip-1, alg-1, ama-1, apa-2, apg-1, ari-1.1, ari-1.2, ari-1.3, asb-2, ascc-1, asp-12, asp-4,
asp-5, asp-6, atf-6, atg-7, atp-1, atp-2, atp-5, B0250.7, B0336.7, bath-3, bath-4, ben-1, bli-3, brc-1, bus-8, bus-8A, C01A2.4, C01G6.4, C05C8.7, C06A5.8, C06E4.6, C09D4.4, C16C8.12, C16C8.14, C16C8.16,
C16C8.20, C17D12.5, C18E9.7, C26E1.2, C27A2.12, C32D5.10, C32D5.12, C37C3.2, C45G7.4, C47A4.1, C47B2.2, C56A3.4, C56E10.3, C56G2.15, catp-4, catp-6, ccep-97, cct-1, cct-2, cct-4, cct-5, cct-6, cct-7, cdc-48.1, cdc-48.2,
cdc-5L, cky-1, clec-213, cni-1, coa-4, col-158, col-176, copd-1, cpr-2, ctsa-2, ctsa-4.1, cup-2, cus-2, cutl-27, cyc-2.1, cyn-7, dab-1, dat-1, dbl-1, dcr-1, der-2, dhc-1, dhcr-7, did-2, div-1,
djr-1.1, dnj-19, dnj-2, dnj-27, dnj-7, duox-2, eef-1A.1, eef-1A.2, eef-2, eftu-2, egl-45, eif-2beta, eif-2gamma, eif-3.E, elk-2, emb-4, erfa-1, erfa-3, erp-44.1, F08G12.5, F09C8.2, F10C2.5, F15D4.4, F19G12.1, F19G12.2,
F20B6.1, F21D5.7, F21H12.3, F31F4.1, F32H2.6, F37A4.5, F38E11.6, F42C5.9, F42G2.5, F43G6.8, F44E5.3, F44E5.4, F44E5.5, F47G4.4, F49C12.12, F52C6.3, F52C6.4, F53F1.2, F55H2.5, F56C11.5, F57B9.3, F58F12.1, fah-1, fars-3, fbxb-50,
fbxb-54, fut-4, gar-3, gbf-1, gcy-6, gei-13, gei-17, gfl-1, gipc-1, gipc-2, gldi-6, glf-1, glh-4, gpa-17, gsp-2, H12D21.6, H18N23.2, H40L08.3, hel-1, hgrs-1, hip-1, his-11, his-15, his-17, his-2,
his-20, his-22, his-27, his-32, his-39, his-4, his-40, his-44, his-49, his-52, his-54, his-55, his-59, his-6, his-63, his-66, his-8, hlh-13, hmgs-1, hpa-2, hrdl-1, hsf-1, hsp-1, hsp-110, hsp-16.1,
hsp-16.11, hsp-16.2, hsp-16.21, hsp-3, hsp-4, hsp-6, hsp-70, hsp-75, imb-3, inf-1, ins-17, K08D12.3, lap-2, let-4, let-711, let-767, lgc-11, lgg-1, lgg-2, lgg-3, lin-42, lin-49, lin-61, lir-1, lit-1,
lpd-3, lpd-7, lst-4, M03F4.6, madd-2, mdt-11, mdt-17, mdt-30, mdt-6, mec-12, mep-1, mes-4, mlt-11, mlt-7, mlt-8, moag-4, mog-5, mogs-1, mom-4, mpst-2, mpst-3, nap-1, nbs-1, nekl-2, nhl-3,
nhr-100, nhr-111, nhr-119, nhr-138, nhr-18, nhr-184, nhr-23, nhr-61, nmrk-1, noah-2, nobh-1, nog-1, npp-8, nprl-3, nrf-6, nsf-1, nssp-7, nsun-5, ntfc-1, pas-4, pas-6, paxt-1, pbs-1, pbs-2, pbs-3,
pbs-4, pbs-5, pbs-7, pdi-2, pdr-1, pha-4, pigv-1, pink-1, plrg-1, pmt-1, pod-2, pph-7, pqn-68, pri-1, prp-31, prp-8, prp-9, ptc-1, ptc-2, ptc-3, R04E5.7, R05D3.8, R07E4.1, R10D12.10, R12E2.13,
R144.3, rab-1, rab-11.1, rab-11.2, rab-5, ran-1, ran-4, rbx-1, rfl-1, rfp-1, rgs-5, ril-1, rme-8, rml-4, rnf-126, rnf-5, rpac-40, rpb-2, rpl-11.1, rpl-11.2, rpl-13, rpl-14, rpl-15, rpl-17, rpl-18,
rpl-18A, rpl-19, rpl-21, rpl-22, rpl-23, rpl-24, rpl-26, rpl-31, rpl-35, rpl-36A, rpl-39, rpl-5, rpl-6, rpl-7, rpl-8, rplp-0, rplp-2.2, rpm-1, rpn-11, rpn-3, rpn-6.1, rpn-7, rpn-8, rps-10, rps-12,
rps-15, rps-16, rps-18, rps-19, rps-2, rps-21, rps-26, rps-3, rps-3A, rps-5, rps-8, rpsa-1, rpt-5, rrc-1, rsp-2, rtcb-1, sap-49, saps-1, sbp-1, scav-3, sec-12, sec-22, sel-1, sel-10, set-1,
set-21, set-33, sft-4, sftb-1, sftd-3, shk-1, shq-1, skp-1, slc-17.1, slc-25A18.1, slc-25A18.2, slc-25A51, sly-1, smf-1, smgl-1, snap-1, snap-29, snr-1, snr-2, snr-3, snr-4, snr-5, snr-7, snrp-200, snu-13,
sor-1, spat-3, spcs-1, spcs-3, spg-7, spt-16, srd-56, stc-1, syf-1, syf-3, szy-4, T01C3.11, T01G5.7, T01H3.2, T02H6.11, T05A12.4, T07C4.3, T07F12.4, T08D2.4, T12D8.9, T12F5.2, T13A10.2, T19B10.2, T20D3.6, T24C4.5,
T25G12.3, tag-322, tap-1, tba-1, tba-2, tba-4, tba-8, tbb-1, tbb-2, tbc-20, teg-4, tfg-1, tmed-3, toe-4, top-1, tor-1, tor-2, tps-1, trm-61A, trpa-1, tsn-1, uaf-2, uba-1, uba-2, ubc-15,
ubc-21, ubc-6, ubc-9, ubh-1, ubh-2, ubh-3, ulp-3, unc-17, unc-62, usp-48, usp-50, ver-4, vha-12, vha-13, vha-15, vha-2, vha-3, vha-4, vha-5, vha-6, vha-8, vps-22, vps-26, vps-32.1, vps-34,
vps-36, vps-4, vps-41, vps-45, W01G7.4, W07E11.1, wbp-4, xpo-2, Y111B2A.12, Y17G9B.4, Y25C1A.7, Y38F1A.2, Y45F10B.8, Y45F10B.9, Y4C6A.3, Y55D9A.2, Y55F3BR.1, Y57A10B.6, Y57E12AL.6, Y61A9LA.3, Y65B4A.2, Y65B4A.8, Y71F9AL.12, Y71H2AM.25, Y71H2AR.2,
ZK632.2, ztf-8
